LINIFANIB
Homo sapiens, DGIdb

Targets (70):
- ALK (ALK receptor tyrosine kinase): DTC
- AURKB (aurora kinase B): DTC
- AXL (AXL receptor tyrosine kinase): DTC
- BLK (BLK proto-oncogene, Src family tyrosine kinase): DTC
- BRSK1 (BR serine/threonine kinase 1): DTC
- CAMK1 (calcium/calmodulin dependent protein kinase I): DTC
- CAMK2B (calcium/calmodulin dependent protein kinase II beta): DTC
- CAMK2D (calcium/calmodulin dependent protein kinase II delta): DTC
- CAMK2G (calcium/calmodulin dependent protein kinase II gamma): DTC
- CDK19 (cyclin dependent kinase 19): inhibitor; GuideToPharmacology
- CDK8 (cyclin dependent kinase 8): inhibitor; DTC, GuideToPharmacology
- CLK4 (CDC like kinase 4): DTC
- CSF1R (colony stimulating factor 1 receptor): inhibitor; ChEMBL, DTC, GuideToPharmacology, TdgClinicalTrial
- CSNK1D (casein kinase 1 delta): DTC
- CSNK1G1 (casein kinase 1 gamma 1): DTC
- CSNK1G2 (casein kinase 1 gamma 2): DTC
- CSNK2A1 (casein kinase 2 alpha 1): DTC
- DYRK3 (dual specificity tyrosine phosphorylation regulated kinase 3): DTC
- EPHA2 (EPH receptor A2): DTC
- FER (FER tyrosine kinase): DTC
- FES (FES proto-oncogene, tyrosine kinase): DTC
- FGFR3 (fibroblast growth factor receptor 3): DTC
- FLT1 (fms related receptor tyrosine kinase 1): inhibitor; ChEMBL, DTC, GuideToPharmacology, MyCancerGenome, TdgClinicalTrial
- FLT3 (fms related receptor tyrosine kinase 3): inhibitor; CIViC, ChEMBL, DTC, GuideToPharmacology, JAX-CKB, TdgClinicalTrial
- FLT4 (fms related receptor tyrosine kinase 4): inhibitor; ChEMBL, DTC, GuideToPharmacology, MyCancerGenome, TTD, TdgClinicalTrial
- FRK (fyn related Src family tyrosine kinase): DTC
- HIPK2 (homeodomain interacting protein kinase 2): DTC
- HIPK4 (homeodomain interacting protein kinase 4): DTC
- INSR (insulin receptor): DTC
- IRAK1 (interleukin 1 receptor associated kinase 1): DTC
- IRAK4 (interleukin 1 receptor associated kinase 4): DTC
- KDR (kinase insert domain receptor): inhibitor; ChEMBL, DTC, GuideToPharmacology, MyCancerGenome, TALC, TdgClinicalTrial
- KIT (KIT proto-oncogene, receptor tyrosine kinase): inhibitor; GuideToPharmacology, TdgClinicalTrial
- LTK (leukocyte receptor tyrosine kinase): DTC
- LYN (LYN proto-oncogene, Src family tyrosine kinase): DTC
- MAP2K2 (mitogen-activated protein kinase kinase 2): DTC
- MAP3K20 (mitogen-activated protein kinase kinase kinase 20): DTC
- MAP4K2 (mitogen-activated protein kinase kinase kinase kinase 2): DTC
- MAP4K5 (mitogen-activated protein kinase kinase kinase kinase 5): DTC
- MAPK13 (mitogen-activated protein kinase 13): DTC
- MAPK14 (mitogen-activated protein kinase 14): DTC
- MAPK9 (mitogen-activated protein kinase 9): DTC
- MARK2 (microtubule affinity regulating kinase 2): DTC
- MELK (maternal embryonic leucine zipper kinase): DTC
- MET (MET proto-oncogene, receptor tyrosine kinase): DTC
- MINK1 (misshapen like kinase 1): DTC
- MKNK2 (MAPK interacting serine/threonine kinase 2): DTC
- MST1R (macrophage stimulating 1 receptor): DTC
- NTRK2 (neurotrophic receptor tyrosine kinase 2): DTC
- NTRK3 (neurotrophic receptor tyrosine kinase 3): DTC
- PBK (PDZ binding kinase): DTC
- PDGFRA (platelet derived growth factor receptor alpha): inhibitor; ChEMBL, DTC
- PDGFRB (platelet derived growth factor receptor beta): inhibitor; ChEMBL, DTC, GuideToPharmacology, MyCancerGenome, TALC, TdgClinicalTrial
- PLK3 (polo like kinase 3): DTC
- PLK4 (polo like kinase 4): DTC
- PRKG1 (protein kinase cGMP-dependent 1): DTC
- PTK2 (protein tyrosine kinase 2): DTC
- RET (ret proto-oncogene): inhibitor; DTC, GuideToPharmacology, TdgClinicalTrial
- ROCK1 (Rho associated coiled-coil containing protein kinase 1): DTC
- ROCK2 (Rho associated coiled-coil containing protein kinase 2): DTC
- RPS6KA4 (ribosomal protein S6 kinase A4): DTC
- RPS6KA5 (ribosomal protein S6 kinase A5): DTC
- RPS6KB1 (ribosomal protein S6 kinase B1): DTC
- SLK (STE20 like kinase): DTC
- SRC (SRC proto-oncogene, non-receptor tyrosine kinase): DTC
- SRMS (src-related kinase lacking C-terminal regulatory tyrosine and N-terminal myristylation sites): DTC
- SRPK1 (SRSF protein kinase 1): DTC
- TAOK1 (TAO kinase 1): DTC
- TEK (TEK receptor tyrosine kinase): inhibitor; GuideToPharmacology, TdgClinicalTrial
- YES1 (YES proto-oncogene 1, Src family tyrosine kinase): DTC
